Organism: Homo sapiens
Source: Enrichr library DisGeNET
Set type: genes associated with a disease
Resource: https://www.disgenet.org

Genes (71):
- ABCB1 (ATP binding cassette subfamily B member 1)
- ADA (adenosine deaminase)
- AFP (alpha fetoprotein)
- AMPD1 (adenosine monophosphate deaminase 1)
- APEX1 (apurinic/apyrimidinic endodeoxyribonuclease 1)
- ATF3 (activating transcription factor 3)
- ATR (ATR checkpoint kinase)
- BANF1 (barrier to autointegration nuclear assembly factor 1)
- BDNF (brain derived neurotrophic factor)
- BLM (BLM RecQ like helicase)
- BRIP1 (BRCA1 interacting DNA helicase 1)
- BTN2A2 (butyrophilin subfamily 2 member A2)
- CAT (catalase)
- CDCA8 (cell division cycle associated 8)
- CEP63 (centrosomal protein 63)
- CHEK1 (checkpoint kinase 1)
- CPAP (centrosome assembly and centriole elongation protein)
- CSH1 (chorionic somatomammotropin hormone 1)
- CSH2 (chorionic somatomammotropin hormone 2)
- DDX11 (DEAD/H-box helicase 11)
- DHFR (dihydrofolate reductase)
- ENDOV (endonuclease V)
- ERCC1 (ERCC excision repair 1, endonuclease non-catalytic subunit)
- ERCC2 (ERCC excision repair 2, TFIIH core complex helicase subunit)
- ERCC3 (ERCC excision repair 3, TFIIH core complex helicase subunit)
- ERCC4 (ERCC excision repair 4, endonuclease catalytic subunit)
- ERCC5 (ERCC excision repair 5, endonuclease)
- ERCC6 (ERCC excision repair 6, chromatin remodeling factor)
- ERCC8 (ERCC excision repair 8, CSA ubiquitin ligase complex subunit)
- EYA1 (EYA transcriptional coactivator and phosphatase 1)
- FEN1 (flap structure-specific endonuclease 1)
- GLB1 (galactosidase beta 1)
- GTF2H1 (general transcription factor IIH subunit 1)
- GTF2H2 (general transcription factor IIH subunit 2)
- GTF2H3 (general transcription factor IIH subunit 3)
- GTF2H4 (general transcription factor IIH subunit 4)
- GTF2H5 (general transcription factor IIH subunit 5)
- GYPA (glycophorin A (MNS blood group))
- HSPA9 (heat shock protein family A (Hsp70) member 9)
- ICAM1 (intercellular adhesion molecule 1)
- IFNB1 (interferon beta 1)
- LMNA (lamin A/C)
- MAPK8 (mitogen-activated protein kinase 8)
- MT2A (metallothionein 2A)
- NEFM (neurofilament medium chain)
- NR1H2 (nuclear receptor subfamily 1 group H member 2)
- OGG1 (8-oxoguanine DNA glycosylase)
- PGBD3 (piggyBac transposable element derived 3)
- POLD1 (DNA polymerase delta 1, catalytic subunit)
- PRICKLE1 (prickle planar cell polarity protein 1)
- RIMS2 (regulating synaptic membrane exocytosis 2)
- ROBO3 (roundabout guidance receptor 3)
- ROR2 (ROR family WNT receptor 2)
- RTEL1 (regulator of telomere elongation helicase 1)
- SIRT1 (sirtuin 1)
- SMARCA1 (SNF2 related chromatin remodeling ATPase 1)
- SMARCA2 (SWI/SNF related BAF chromatin remodeling complex subunit ATPase 2)
- SMARCA4 (SWI/SNF related BAF chromatin remodeling complex subunit ATPase 4)
- SPRTN (SprT-like N-terminal domain)
- SYT9 (synaptotagmin 9)
- TBC1D9 (TBC1 domain family member 9)
- TERF1 (telomeric repeat binding factor 1)
- TP53 (tumor protein p53)
- TRBV20OR9-2 (T cell receptor beta variable 20/OR9-2 (non-functional))
- USP7 (ubiquitin specific peptidase 7)
- UVSSA (UV stimulated scaffold protein A)
- WRN (WRN RecQ like helicase)
- XAB2 (XPA binding protein 2)
- XPA (XPA, DNA damage recognition and repair factor)
- XPC (XPC complex subunit, DNA damage recognition and repair factor)
- ZMPSTE24 (zinc metallopeptidase STE24)

Set: Cockayne Syndrome
